Organism: Homo sapiens
Source: Harmonizome dataset Reactome Pathways
Set type: pathway
Association: protein-pathway associations from curated pathways
Measurement: association by literature curation

Genes (67):
ALG1, ALG10, ALG10B, ALG11, ALG12, ALG13, ALG14, ALG2, ALG3, ALG5, ALG6, ALG8, ALG9, CMAS, CTSA, DHDDS, DOLK, DOLPP1, DPAGT1, DPM1, DPM2, DPM3, GFPT1, GFPT2, GLB1,
GMPPA, GMPPB, GNE, GNPNAT1, MPDU1, MPI, MVD, NANP, NANS, NEU1, NEU2, NEU3, NEU4, NPL, PGM3, PMM1, PMM2, RFT1, SLC17A5, SLC35A1, SRD5A3, ST3GAL1, ST3GAL2, ST3GAL3, ST3GAL4,
ST3GAL5, ST3GAL6, ST6GAL1, ST6GAL2, ST6GALNAC1, ST6GALNAC2, ST6GALNAC3, ST6GALNAC4, ST6GALNAC5, ST6GALNAC6, ST8SIA1, ST8SIA2, ST8SIA3, ST8SIA4, ST8SIA5, ST8SIA6, UAP1

Set: Biosynthesis of the N-glycan precursor (dolichol lipid-linked oligosaccharide, LLO) and transfer to a nascent protein
Link: http://www.reactome.org/PathwayBrowser/#/R-HSA-446193
